# RIOCIGUAT

Organism: Homo sapiens
Source: Probes & Drugs

Targets (7):
- ADORA3 (adenosine A3 receptor): biochemical pActivity 4.86
- GUCY1A1 (guanylate cyclase 1 soluble subunit alpha 1): positive allosteric modulator; drug target
- GUCY1A2 (guanylate cyclase 1 soluble subunit alpha 2): positive allosteric modulator; drug target
- GUCY1B1 (guanylate cyclase 1 soluble subunit beta 1): positive allosteric modulator; drug target
- GUCY1B2 (guanylate cyclase 1 soluble subunit beta 2 (pseudogene)): positive allosteric modulator; drug target
- GUCY2D (guanylate cyclase 2D, retinal): modulator
- KCNH2 (potassium voltage-gated channel subfamily H member 2): biochemical pActivity 5.3
